increased leukemia incidence
Mus musculus (genes given as human orthologs), Harmonizome dataset MPO Gene-Phenotype Associations

Link: http://www.informatics.jax.org/searches/Phat.cgi?id=MP:0002026
Set type: phenotype
Association: gene-phenotype associations from phenotyping studies of knockout mice
Measurement: association by various assays depending on phenotype

Genes (33):
ALOX15 ARID4A ASXL1 ATM BLNK BUB1B CEBPA CREBBP CTSG ESR2 ETV6 FLI1 GPX7 HMGA1 HR IKZF1 IRF8 KITLG KMT2A MCM4 NF1 PTEN RAD50 RIGI SAMD9L
SIPA1 SMAP1 SOAT1 SPI1 TET2 TNFRSF13B TP53 TUSC2
